rno-let-7e
Rattus norvegicus, miRecords validated targets

Validated targets (4):
- Hmox1 (heme oxygenase 1): PMID 18258830
- Hyou1 (hypoxia up-regulated 1): PMID 18258830
- Kcnj16 (potassium inwardly-rectifying channel, subfamily J, member 16): PMID 18258830
- Tagln (transgelin): PMID 18258830
